Organism: Sus scrofa
Source: Gene Ontology annotations
Aspect: biological process
Evidence codes: IBA biological aspect of ancestor

Genes annotated directly (1):
- CDA (cytidine deaminase): involved in, IBA

GO term: uridine biosynthetic process
The chemical reactions and pathways resulting in the formation of uridine, uracil riboside, a ribonucleoside very widely distributed but occurring almost entirely as phosphoric esters in ribonucleotides and ribonucleic acids.
Identifier: GO:0046109
Synonyms: uridine anabolism; uridine biosynthesis; uridine formation; uridine synthesis
Parent terms: is a uridine metabolic process; is a pyrimidine ribonucleoside biosynthetic process
